# collagen type XIX trimer

Organism: Macaca mulatta
Source: Gene Ontology annotations
Aspect: cellular component
Evidence codes: IEA electronic annotation

A collagen homotrimer made of three alpha1(XIX) collagen chains, each presenting interrupted triple helical collagen domains. Localizes to basement membrane ECMs, not known to associate with any fibrillar collagens that are predominantly found in the interstitial extracellular matrix.

Genes annotated directly (1):
- COL19A1 (collagen type XIX alpha 1 chain): part of, IEA

Identifier: GO:1990318
Parent terms: is a collagen trimer; is a extracellular protein-containing complex; part of collagenous component of basement membrane
